Organism: Rattus norvegicus
Source: Alliance of Genome Resources disease annotations
Evidence codes: IEA electronic annotation

Associated genes (2):
- Gnpnat1 (glucosamine-phosphate N-acetyltransferase 1): implicated via orthology, IEA based on GNA1 (Sce)
- Gnpnat1-ps1 (glucosamine-phosphate N-acetyltransferase 1, pseudogene 1): implicated via orthology, IEA based on GNA1 (Sce)

Further genes annotated to more specific terms (1):
- Mbtps2 (membrane-bound transcription factor peptidase, site 2)

Disease: keratosis follicularis spinulosa decalvans
A keratosis pilaris atrophicans that is characterized by scarring alopecia of the scalp, eyebrows, and axillae, sometimes associated with photophobia and keratoderma.
Identifier: DOID:0080753
Parent terms: is a keratosis pilaris atrophicans; is a keratosis follicularis
Child terms with annotated genes: X-linked keratosis follicularis spinulosa decalvans (1)
